GOBP_REGULATION_OF_WNT_PROTEIN_SECRETION
Homo sapiens, MSigDB 2026.2.Hs, GO biological process

regulation of Wnt protein secretion

Exact source: GO:0061356

Members (5):
OPRM1, PTPN23, TMEM181, VPS35, WLS
